negative regulation of transporter activity
Homo sapiens, Harmonizome dataset GO Biological Process Annotations 2023

Any process that stops or reduces the activity of a transporter. (Gene Ontology, GO_0032410)

Link: http://amigo.geneontology.org/amigo/term/GO_0032410
Set type: biological process
Association: gene-biological process associations from curated gene annotations
Measurement: association by literature curation

Genes (9):
CTTNBP2NL, STK39, OXSR1, NDFIP1, WWP2, NDFIP2, PPIF, SNCA, TWIST1
